Organism: Danio rerio
Source: Alliance of Genome Resources disease annotations
Evidence codes: IEA electronic annotation

Associated genes (1):
- lfng (LFNG O-fucosylpeptide 3-beta-N-acetylglucosaminyltransferase): implicated via orthology, IEA based on LFNG (Hsa)

Disease: spondylocostal dysostosis 3
A spondylocostal dysostosis that has material basis in homozygous or compound heterozygous mutation in the LFNG gene on chromosome 7p22.3.
Identifier: DOID:0112361
Synonyms: SCDO3; spondylocostal dysostosis 3, autosomal recessive
Parent terms: is a Spondylocostal Dysostosis, Autosomal Recessive
